Structure: ABalapapa
Species: Caenorhabditis elegans
Database: Alliance of Genome Resources curated wild-type expression
Description: embryonic cell
Identifier: WBbt:0006314
Parent terms: is a embryonic cell

Genes expressed here (4):
- ceh-28 (Homeobox protein ceh-28): (Nematoda Life Stage, in situ reporter) PMID:18161854
- egl-18 (Putative transcription factor egl-18): (Nematoda Life Stage, in situ reporter) PMID:11532911
- elt-6 (Transcription factor elt-6): (Nematoda Life Stage, in situ reporter) PMID:11532911
- hlh-2 (Helix-loop-helix protein hlh-2): (Nematoda Life Stage, immunohistochemistry) PMID:9187144
